Organism: Danio rerio
Source: Gene Ontology annotations
Aspect: biological process
Evidence codes: IBA biological aspect of ancestor; IDA direct assay

Genes annotated directly (1):
- smtlb (somatolactin beta): acts upstream of or within, IDA PMID:16259984

Genes annotated directly: involved in, IBA (4):
- stat3 (signal transducer and activator of transcription 3 (acute-phase response factor))
- stat1b (signal transducer and activator of transcription 1b)
- stat4 (signal transducer and activator of transcription 4)
- stat2 (signal transducer and activator of transcription 2)

Further genes annotated to more specific terms (52):
- dennd4c (DENN domain containing 4C)
- gsk3ba (glycogen synthase kinase 3 beta, genome duplicate a)
- irs2a (insulin receptor substrate 2a)
- gsk3bb (glycogen synthase kinase 3 beta, genome duplicate b)
- irs1 (insulin receptor substrate 1)
- stxbp4 (syntaxin binding protein 4)
- cpeb1b (cytoplasmic polyadenylation element binding protein 1b)
- slc2a3a (solute carrier family 2 member 3a)
- pkmb (pyruvate kinase M1/2b)
- irs4a (insulin receptor substrate 4a)
- crhr1 (corticotropin releasing hormone receptor 1)
- c2cd5 (C2 calcium dependent domain containing 5)
- slc2a1b (solute carrier family 2 member 1b)
- agtrap (angiotensin II receptor associated protein)
- grb10b (growth factor receptor bound protein 10b)
- tbc1d1 (TBC1 (tre-2/USP6, BUB2, cdc16) domain family, member 1)
- glp2r (glucagon like peptide 2 receptor)
- lpin1b (lipin 1b)
- rab13 (RAB13, member RAS oncogene family)
- slc39a14 (solute carrier family 39 member 14)
- crhr2 (corticotropin releasing hormone receptor 2)
- bcar3 (BCAR3 adaptor protein, NSP family member)
- cyp11a1.2 (cytochrome P450 family 11 subfamily A member 1, tandem duplicate 2)
- igf1rb (insulin like growth factor 1b receptor)
- jak1 (Janus kinase 1)
- lpin2 (lipin 2)
- pik3r3a (phosphoinositide-3-kinase, regulatory subunit 3a (gamma))
- meak7 (MTOR associated protein, eak-7 homolog)
- agtr1b (angiotensin II receptor, type 1b)
- nr4a3 (nuclear receptor subfamily 4, group A, member 3)
- jak3 (Janus kinase 3 (a protein tyrosine kinase, leukocyte))
- pik3r3b (phosphoinositide-3-kinase, regulatory subunit 3b (gamma))
- gnrhr1 (gonadotropin releasing hormone receptor 1)
- irs4b (insulin receptor substrate 4b)
- prkci (protein kinase C, iota)
- insig1 (insulin induced gene 1)
- gpr173 (G protein-coupled receptor 173)
- trarg1a (trafficking regulator of GLUT4 (SLC2A4) 1a (gene/pseudogene))
- akt3b (AKT serine/threonine kinase 3b)
- gnrhr4 (gonadotropin releasing hormone receptor 4)
- irs2b (insulin receptor substrate 2b)
- insra (insulin receptor a)
- slc2a12 (solute carrier family 2 member 12)
- pik3r1 (phosphoinositide-3-kinase, regulatory subunit 1 (alpha))
- si:ch73-335l21.1 (si:ch73-335l21.1)
- gnrhr3 (gonadotropin releasing hormone receptor 3)
- tbc1d4 (TBC1 domain family, member 4)
- agtr1a (angiotensin II receptor, type 1a)
- gcgra (glucagon receptor a)
- tyk2 (tyrosine kinase 2)
- si:ch211-284e13.4 (si:ch211-284e13.4)
- otop1 (otopetrin 1)

GO term: response to peptide hormone
Any process that results in a change in state or activity of a cell or an organism (in terms of movement, secretion, enzyme production, gene expression, etc.) as a result of a peptide hormone stimulus. A peptide hormone is any of a class of peptides that are secreted into the blood stream and have endocrine functions in living animals.
Identifier: GO:0043434
Synonyms: response to peptide hormone stimulus; response to polypeptide hormone stimulus
Parent terms: is a response to hormone; is a response to nitrogen compound; is a response to oxygen-containing compound
Child terms with annotated genes: response to insulin (36); response to glucagon (2); response to corticotropin-releasing hormone (3); response to growth hormone (4); cellular response to peptide hormone stimulus (50); response to gonadotropin-releasing hormone (4); response to angiotensin (3)
